Organism: Homo sapiens
Source: Enrichr library Tissue Protein Expression from ProteomicsDB
Set type: proteins with high abundance in a cell line or tissue by mass spectrometry
Resource: https://www.proteomicsdb.org/

Genes (301):
TTC23, FAM171A2, FYB2, TRIM62, FAM81A, NLK, SLC7A13, HAPLN2, WDR17, AADACL4, DCAF5, MAP3K1, POC5, CACNA1H, ADCY10, DCST2, SLC24A2, GYG2, IL21R, BTBD3, PNPLA1, SOCS4, CNNM2, JPH1, TRAF3,
RWDD2B, LARP1B, LRRC56, SSX2IP, CEP192, SUMO4, GJB3, KCNJ3, DLEC1, CLK2, DNAJC24, SOHLH2, HROB, KCTD7, GPR173, CDR2, WDR97, SLAMF7, SRRM4, KLHL20, OSCP1, ALPK2, C1QTNF2, MCMDC2, GDF11,
CCDC92, AIRE, N4BP2L1, MSRB1, DBP, DCDC2B, SACK1C, CSRNP1, HTR2C, SETBP1, KRT27, LONRF1, NPHP4, SUSD1, METAP1D, PARP11, ZFP3, KRABD5, HEATR4, DRC11L, TYR, CAMK2A, CREB5, HSD17B13, GSTA5,
TSHZ3, TTC31, CSNK1G3, PKD2L2, ZNF479, C2orf78, ZIM3, RAPSN, KBTBD7, NR1I3, MEOX2, SLC6A11, RNF128, SAMD1, ZFYVE9, PLA2G4E, STAG3L4, TBKBP1, PPP2R3B, ENC1, SMYD4, LINC02905, OR4C15, TESK2, REX1BD,
PPARD, HS3ST1, MED12L, GLDN, PARP3, CSTPP1, N4BP3, NDOR1, DOLK, DND1, SCMH1, DNHD1, CCDC7, TECTB, KCNN1, TRPC6, BMPR1A, RERGL, PADI1, SLC4A11, ZNF784, KCNJ11, FAM161A, CDC14A, KCTD6,
DGKD, USP46, ATP5MC2, KAT6B, LRRIQ4, TAB2, FAM170B, NLRP7, CEP128, RET, TTC23L, ADGRF3, ANKRD34A, SLC6A15, CCDC106, CPT1C, CAMKV, ZNF648, OXTR, KIAA1614, RAB36, WDR25, FMO2, SLC2A8, TGM5,
ADAM18, SLBP, CYP3A43, ARHGEF3, SEC31B, KIF25, ZNF844, GABRG1, RGP1, RHOBTB3, ZNF461, ZNF233, SCML1, NAF1, SHKBP1, BRMS1L, DGCR8, CTXN1, DSG4, GSX2, FBXL13, OR4D10, ARID4B, LURAP1L, OCA2,
ADGRE1, SLC7A3, C21orf58, THAP10, ASB13, KRT33A, TTC14, KIF18B, ZCCHC7, BMX, ALAS2, NAB1, CLK1, CDKN1A, FIBIN, ATAD5, ZNF3, SGMS1, LURAP1, EPHB1, ZHX3, NEIL1, PORCN, HS6ST3, CD69,
KRTAP11-1, ADAMTS14, PAN3, COL4A6, ARRDC3, FBXO11, ZNF217, CFAP47, ARHGAP33, CCDC15, LRRC36, WNT9B, DUSP8, LATS2, LRIG3, AVIL, BRIP1, GJC3, CPEB2, SLC20A1, AMPH, ZNF317, FAM9B, KRT31, CCDC169,
CCDC190, CFTR, CYP2D6, ZNF626, FAM167B, CCDC154, ABCA9, GATA3, SPIRE2, GRIA2, LRRC31, C9orf43, DCAF12L1, GSC, TSPAN19, KLHL30, IFT70A, CC2D2A, IL23R, WBP1, TEC, ZNF354C, CCDC78, BSN, GHRL,
DLEU1, EPM2A, FOSB, PCBP4, SVOP, AGTR2, DHRS12, RSPO3, MLLT10, ASIC4, CCNI, DZIP1L, ZNF579, LSM11, NNAT, ZNF343, ATF3, ADGRB1, ELL3, ZMIZ1, MAP3K10, ARSH, TLK2, ZNF843, FASLG,
ATF7, INKA1, MS4A18, TENT2, HDAC10, C19orf44, ITK, GALNTL6, DTL, RPA4, FOXD1, ACVR2A, RSPO1, BTRC, SETD6, MLIP, PEX10, BIRC8, NRTN, MEIS2, ZNF202, KCNH5, P4HA3, MYBL2, LY6H,
CCDC68

Gene set: myometrium
